# LRRK2 (leucine rich repeat kinase 2)

Organism: Homo sapiens
Source: KEA3, The Kinase Library library
Content: substrates predicted from peptide-array kinase motifs

Predicted substrates (891):
AAK1, AATF, ABCB1, ABCC4, ABI1, ABI2, ABL2, ACAP1, ACIN1, ADAM10, ADAR, ADCY2, ADD1, ADRA1D, ADRA2A, ADRB1, AFAP1, AFAP1L1, AFDN, AGAP3, AGMO, AHCTF1, AHNAK, AHNAK2, AIFM1,
AIP, AKAP12, AKAP5, AKT1S1, ALYREF, AMOT, ANO6, ANXA6, AP2B1, APBA3, APLP2, APP, APTX, AQP1, ARAP3, ARHGAP11A, ARHGAP17, ARHGAP18, ARHGAP19, ARHGAP21, ARHGAP25, ARHGAP35, ARHGAP39, ARHGAP45, ARHGEF10,
ARHGEF11, ARHGEF12, ARHGEF26, ARHGEF40, ARHGEF5, ARID2, ARMC1, ARPC4, ARPC4-TTLL3, ARVCF, ASAH1, ASAP1, ASIC2, ASPM, ATG2B, ATM, ATP8B1, ATXN2, AURKB, AURKC, AXIN1, BABAM1, BACE1, BAHD1, BAIAP2L1,
BANK1, BBX, BCAR3, BCLAF1, BIRC6, BMP2K, BOP1, BPTF, BRAF, BSN, BTK, BUD13, CABLES1, CACNA1B, CAMSAP2, CAPN1, CAPN2, CARD9, CARHSP1, CARMIL1, CASKIN1, CASKIN2, CASP3, CASP7, CASR,
CBARP, CBL, CBX3, CCDC6, CCDC85C, CCDC9, CCPG1, CCT8, CD226, CD28, CD36, CD5, CD7, CDC20, CDC23, CDC25C, CDC50A, CDC5L, CDC7, CDCA2, CDCA3, CDCA7, CDCA8, CDK11A, CDK11B,
CDK12, CDK13, CDK5R1, CDK9, CDKN1A, CDKN2A, CDR2L, CEACAM1, CENPF, CENPT, CEP152, CEP170, CEP170B, CEP72, CFLAR, CGA, CGN, CHAF1A, CHAF1B, CHD1L, CHD7, CHEK1, CHEK2, CHERP, CHP1,
CISD2, CKAP2, CLASP1, CLCC1, CLCN1, CLCN7, CLDN18, CLINT1, CLK1, CLK2, CLTC, CMKLR1, CNN1, CNOT12, COBLL1, CORO1A, CRCP, CREBBP, CRTC1, CSNK2B, CTNNB1, CTNND1, CTPS1, CXADR, CYFIP1,
CYP2E1, CYP4F3, CYTH1, CYTH2, CYTH3, DAB2IP, DAG1, DAPK3, DCAF1, DCLK2, DCLRE1C, DDX17, DDX3X, DDX5, DENND1A, DEPDC5, DES, DGAT1, DGKD, DGKG, DIAPH2, DLG1, DMWD, DNAJB1, DNAJC1,
DOCK7, DPYSL2, DRD2, DRD3, DROSHA, DSP, DTD1, DTNB, DUOX1, DVL3, DYNC1LI1, E2F4, E2F7, E4F1, EAPP, ECE1, ECT2, EEF2, EEF2K, EGFR, EHBP1, EHMT1, EIF2AK2, EIF4B, EIF4E,
EIF4E2, EIF4G1, ELF1, ELMO2, ELOA, EMSY, EP400, EPB41L3, EPB41L4B, EPC1, EPHA2, EPRS1, EPS15L1, EPS8L1, EPS8L2, ERBB2, ERBB4, ERF, EXD2, EXOC4, EXPH5, EZH2, EZR, F11R, FAM110D,
FAM111A, FGD3, FGD4, FGG, FHOD1, FLII, FLNB, FMN2, FMNL2, FNBP1, FNBP4, FOXA2, FOXG1, FOXK1, FOXK2, FOXM1, FOXO1, FRK, FRMD4A, FRMD4B, FRMD6, FRYL, FTSJ1, FXYD1, GAB1,
GCLM, GEMIN5, GEMIN8, GIPC1, GIT1, GMPR2, GMPS, GNA15, GOLGA4, GON7, GPR37, GPSM2, GRB10, GRIA1, GSDME, GSE1, GSK3A, GSK3B, GTF2F1, GTF3C2, H1-1, H1-2, H1-5, H3-3A, H3-3B,
H3-4, H3-7, H3C1, H3C10, H3C11, H3C12, H3C13, H3C14, H3C15, H3C2, H3C3, H3C4, H3C6, H3C7, H3C8, HABP4, HASPIN, HAUS8, HBS1L, HCLS1, HDAC4, HERC2, HEXIM1, HMGA1, HNRNPF,
HNRNPK, HNRNPL, HNRNPLL, HOXA9, HPSE, HRAS, HRH1, HSP90AB1, HSPA8, HSPB8, HTT, IFRD1, IK, IKBKE, IL2RA, IL6ST, ILF3, ILK, IMMT, INCA1, INCENP, INF2, IRS4, ITCH, ITGB4,
ITPKA, IWS1, JARID2, JPH1, JUP, KATNB1, KCNAB2, KCNB1, KCND3, KCNH2, KCNJ1, KCNJ12, KCNK12, KCNN4, KCNQ1, KCNQ2, KCNQ3, KDM1A, KHDC3L, KHDRBS1, KIAA1671, KIF11, KIF1C, KIF3A, KIRREL1,
KLF10, KLF2, KLF4, KLHL36, KMT2B, KMT2D, KRAS, KRIT1, KRT18, KSR1, KTN1, LARP1, LATS1, LATS2, LBR, LDB1, LETM1, LIG1, LIG3, LIMK1, LIMK2, LIN9, LIX1L, LMNA, LMOD2,
LPAR1, LRBA, LRCH1, LRCH2, LRP6, LRRC8A, LRRFIP1, LRRK2, LTB4R, LUC7L2, MACF1, MAD1L1, MAFG, MAP2K1, MAP2K7, MAP3K1, MAP3K11, MAP3K5, MAP4K1, MAP4K2, MAPK15, MAPKAP1, MAT2B, MAZ, MB,
MBTD1, MCL1, MCM2, MCM4, MCMBP, MCTS1, MDM2, MED13, MEF2C, MELK, MEPCE, MEX3D, MGA, MICAL1, MICALL1, MICALL2, MIS18BP1, MKI67, MMP14, MNAT1, MOB1A, MOB1B, MOB3A, MOB3C, MOSPD3,
MOV10, MPRIP, MRE11, MRTFB, MS4A1, MSL1, MSL3, MSL3B, MSN, MSX2, MTA2, MTMR10, MTSS1, MTSS2, MTUS1, MUC1, MYBL1, MYH1, MYH13, MYH16, MYH2, MYH3, MYH4, MYH6, MYH7,
MYH8, MYH9, MYL9, MYO10, MYO1G, MYO3A, MYO9B, MYOD1, MYOF, MZF1, NAV2, NBR1, NCAPH, NCBP1, NCF4, NCKAP5L, NCOA5, NCOR2, NDRG2, NECTIN2, NELFA, NF2, NFAT5, NFE2L2, NFKB2,
NHERF1, NHS, NHSL1, NHSL3, NIN, NLGN4X, NOLC1, NONO, NOP56, NOTCH2, NOTCH4, NOX5, NOXO1, NPAT, NPM1, NR0B2, NR1I2, NR1I3, NR2F6, NRAS, NSMCE4A, NUFIP2, NUMA1, NUP107, NUP133,
NUP35, NUP93, NUP98, NUSAP1, NYAP2, OBI1, OGT, OIP5, ORAI1, ORC1, OXR1, P2RY2, P4HB, PA2G4, PACSIN2, PAK4, PAK6, PALLD, PAN3, PAPSS2, PARP1, PARVA, PARVB, PASK, PBK,
PBRM1, PBXIP1, PCLO, PCM1, PDCD11, PDPK1, PDS5B, PELI1, PFKFB2, PGK1, PGK2, PHF3, PHF8, PHIP, PHLDB1, PHRF1, PI4KA, PIGB, PINK1, PIP5K1C, PKMYT1, PKP1, PKP2, PKP3, PKP4,
PLA2G4A, PLCH1, PLD1, PLD2, PLEC, PLEK, PLEKHA3, PLEKHA4, PLEKHA5, PLEKHH1, PLEKHM2, PLK1, PLSCR1, PLXNB1, PNP, POF1B, POLE, POLR1G, POU5F1, PPARGC1A, PPFIA1, PPFIBP1, PPHLN1, PPM1H, PPP1R12A,
PPP1R12B, PPP1R13L, PPP1R1A, PPP1R3E, PRAG1, PRC1, PRKACA, PRKACB, PRKACG, PRKCD, PRKG1, PRM2, PRP4K, PRPF31, PRR15, PRR5L, PRRC2A, PRRC2C, PSMD8, PTGDR2, PTPN14, PTPN6, PTTG1, PUM1, PUM2,
PYGO2, PYM1, RAB11FIP4, RAB1A, RAB1B, RAB35, RAB3A, RAB3B, RAB3C, RAB3D, RAB44, RAB4A, RAB5A, RAB8A, RAB8B, RACGAP1, RAD51, RAD54L, RAF1, RAN, RANBP2, RAP1GAP, RAPH1, RASA1, RASGRP1,
RASGRP2, RASGRP3, RASSF1, RB1, RBBP6, RBL2, RBM14, RBM15B, RBM8A, RDX, REPS1, RERE, RGPD1, RGPD2, RGPD3, RGPD4, RGPD5, RGPD6, RGPD8, RHBDD1, RICTOR, RIF1, RIGI, RIPOR1, RITA1,
RNF123, RNF181, RNF4, RNF5, RNPS1, RPAP3, RPL15, RPL18, RPL3, RPL4, RPL5, RPS11, RPS14, RPS17, RPS6KB2, RPS7, RPTOR, RRAGC, RRAS, RRP15, RSL1D1, RTKN, S100A7, S1PR1, SAC3D1,
SACK1B, SACK1H, SAFB, SAMD14, SATB1, SCAF11, SCAMP4, SCML2, SCN1A, SCN5A, SCNM1, SCRIB, SEC16A, SETD1A, SETD5, SF3B1, SH3BP4, SH3GLB1, SH3GLB2, SHANK3, SHC1, SHROOM3, SHROOM4, SIPA1L3, SLA,
SLBP, SLC12A3, SLC1A3, SLC25A11, SLC30A6, SLC44A2, SLC4A4, SLC6A2, SLC6A3, SLC6A4, SLF2, SLK, SLU7, SMARCA4, SMN1, SMN2, SNAPIN, SNRPA1, SNX18, SOCS6, SORBS2, SOX6, SP1, SP2, SPAG5,
SPECC1, SPEN, SPIRE2, SPRY2, SQSTM1, SRF, SRI, SRRM1, SRRM2, SRSF1, SRSF10, SRSF11, SRSF2, SRSF3, SRSF4, SRSF7, SSB, SSH2, STK10, STK11, STK26, STK38, STK38L, STK39, STX4,
SUPT16H, SUPT6H, SVIL, SYDE1, SYK, SYNM, SYNPO2L, SYT6, TAGLN2, TAMALIN, TANC1, TAOK1, TAOK2, TBC1D1, TBC1D10B, TBC1D10C, TBC1D3, TBC1D4, TBC1D5, TCF12, TCF3, TCOF1, TERF1, TERF2IP, TFCP2L1,
THRAP3, TICRR, TIPIN, TLK2, TLN1, TLX3, TMEM245, TMPO, TNFRSF1A, TNIK, TNNI3, TNRC6A, TNRC6B, TNS1, TOR1AIP1, TOR4A, TP53, TPRG1L, TPX2, TRA2A, TRA2B, TRAF7, TRIOBP, TRIP12, TRPC1,
TRPV4, TRPV6, TSC2, TSC22D4, TTC16, TTF1, TTK, TTN, TUBA1A, TUBA1B, TUBA1C, TUBA3C, TUBA3D, TUBA3E, TUT7, TWIST1, UBA6, UBASH3B, UBP1, UBQLN2, UBR5, UCK2, UCKL1, UHRF1, ULK1,
UNC5B, USP11, USP32, USP6, UTP15, VDAC1, VDAC2, VDR, VHL, VIM, VRK1, VRK2, VTN, WASHC2A, WASHC2C, WDR11, WDR62, WNK1, XDH, YBX3, YEATS2, ZAP70, ZBTB24, ZC3H12A, ZC3H18,
ZC3HAV1, ZC3HC1, ZCCHC17, ZCCHC7, ZDHHC5, ZDHHC8, ZFYVE26, ZMYM3, ZNF174, ZNF268, ZNF316, ZNF318, ZNF324, ZNF574, ZNF687, ZZEF1
